Organism: Homo sapiens
Source: DISEASES (Jensen lab), knowledge channel; confidence from 1 to 5

Genes annotated directly (3):
- ABCA2 (ATP binding cassette subfamily A member 2): confidence 5, MedlinePlus
- JAG1 (jagged canonical Notch ligand 1): confidence 5, MedlinePlus
- NOTCH2 (notch receptor 2): confidence 5, MedlinePlus

Term: Alagille syndrome
A liver disease that is characterized by an accumulation of bile in the liver resulting from a reducted number of liver small bile ducts.
Identifier: DOID:9245
Synonyms: AHD; Alagille's syndrome; Alagille-Watson syndrome; ALGS; arteriohepatic dysplasia; Arteriohepatic Dysplasia (AHD)
Parent terms: is a congenital heart disease; is a intrahepatic cholestasis; is a syndrome; is a Multiple Abnormalities
